Organism: Danio rerio
Source: FishEnrichr library GO Biological Process GeneRIF
Set type: genes linked to the term through PubMed papers that mention both

Genes (14):
- 192346
- adgrg6 (adhesion G protein-coupled receptor G6)
- aldh1a2 (aldehyde dehydrogenase 1 family, member A2)
- aldh1a3 (aldehyde dehydrogenase 1 family, member A3)
- aqp4 (aquaporin 4)
- bmp2b (bone morphogenetic protein 2b)
- calb2b (calbindin 2b)
- camk2g1 (calcium/calmodulin dependent protein kinase II gamma 1)
- crb2a (crumbs cell polarity complex component 2a)
- crb2b (crumbs cell polarity complex component 2b)
- crb3a (crumbs cell polarity complex component 3a)
- opa1 (OPA1 mitochondrial dynamin like GTPase)
- s100s (S100 calcium binding protein S)
- trpv4 (transient receptor potential cation channel, subfamily V, member 4)

Gene list: cristae formation (GO:0042407)
